rhizomelic chondrodysplasia punctata type 2
Mus musculus, Rat Genome Database disease ontology annotations

A rhizomelic chondrodysplasia punctata that has material basis in autosomal recessive inheritance of homozygous or compound heterozygous mutation in the GNPAT gene on chromosome 1q42.2.

Identifier: DOID:0110852
Synonyms: Chondrodysplasia punctata, rhizomelic, due to DHAPAT deficiency; Chondrodysplasia Punctata, Rhizomelic, Due To Dihydroxyacetonephosphate Acyltransferase Deficiency; DHAPAT deficiency; Dihydroxyacetonephosphate acyltransferase deficiency; Glyceronephosphate acyltransferase deficiency; Glyceronephosphate O-Acyltransferase Deficiency
Parent terms: is a rhizomelic chondrodysplasia punctata
Evidence codes: IAGP association of genotype and phenotype; ISO sequence orthology

Genes annotated directly (1):
- Gnpat (glyceronephosphate O-acyltransferase): IAGP from MouseDO; ISO from CTD; ISO from OMIM; 1 more
